Factor: GATA6 (GATA binding protein 6)
Organism: Homo sapiens
Source: GTRD 20.06 (part 3 of 6)
Method: at least one ChIP-seq meta-cluster of the factor in the promoter, -1000 to +100 bp from the transcription start site

Bound genes, continued:
ENSG00000245552, ENSG00000245694, ENSG00000245750, ENSG00000245768, ENSG00000245904, ENSG00000245910, ENSG00000245958, ENSG00000246203, ENSG00000246250, ENSG00000246263, ENSG00000246323, ENSG00000246448, ENSG00000246889, ENSG00000246898, ENSG00000246982, ENSG00000247199, ENSG00000247317, ENSG00000247324, ENSG00000247381, ENSG00000247699, ENSG00000247844, ENSG00000248121, ENSG00000248156, ENSG00000248161, ENSG00000248222,
ENSG00000248275, ENSG00000248278, ENSG00000248397, ENSG00000248503, ENSG00000248528, ENSG00000248539, ENSG00000248571, ENSG00000248640, ENSG00000248668, ENSG00000248727, ENSG00000248766, ENSG00000248803, ENSG00000248821, ENSG00000248861, ENSG00000248925, ENSG00000248949, ENSG00000248993, ENSG00000248996, ENSG00000249047, ENSG00000249085, ENSG00000249092, ENSG00000249112, ENSG00000249141, ENSG00000249152, ENSG00000249237,
ENSG00000249240, ENSG00000249245, ENSG00000249262, ENSG00000249287, ENSG00000249293, ENSG00000249307, ENSG00000249319, ENSG00000249333, ENSG00000249378, ENSG00000249406, ENSG00000249421, ENSG00000249472, ENSG00000249494, ENSG00000249519, ENSG00000249572, ENSG00000249623, ENSG00000249650, ENSG00000249673, ENSG00000249679, ENSG00000249686, ENSG00000249735, ENSG00000249798, ENSG00000249846, ENSG00000249849, ENSG00000249898,
ENSG00000249920, ENSG00000249927, ENSG00000249950, ENSG00000249996, ENSG00000250027, ENSG00000250061, ENSG00000250103, ENSG00000250114, ENSG00000250174, ENSG00000250191, ENSG00000250222, ENSG00000250244, ENSG00000250256, ENSG00000250257, ENSG00000250282, ENSG00000250299, ENSG00000250331, ENSG00000250339, ENSG00000250341, ENSG00000250343, ENSG00000250344, ENSG00000250376, ENSG00000250377, ENSG00000250398, ENSG00000250411,
ENSG00000250437, ENSG00000250448, ENSG00000250496, ENSG00000250522, ENSG00000250592, ENSG00000250602, ENSG00000250603, ENSG00000250619, ENSG00000250622, ENSG00000250634, ENSG00000250656, ENSG00000250666, ENSG00000250678, ENSG00000250705, ENSG00000250728, ENSG00000250762, ENSG00000250770, ENSG00000250815, ENSG00000250910, ENSG00000250938, ENSG00000250968, ENSG00000250995, ENSG00000250997, ENSG00000251015, ENSG00000251131,
ENSG00000251151, ENSG00000251159, ENSG00000251161, ENSG00000251249, ENSG00000251279, ENSG00000251299, ENSG00000251301, ENSG00000251312, ENSG00000251391, ENSG00000251396, ENSG00000251438, ENSG00000251450, ENSG00000251504, ENSG00000251508, ENSG00000251513, ENSG00000251516, ENSG00000251526, ENSG00000251529, ENSG00000251535, ENSG00000251537, ENSG00000251569, ENSG00000251604, ENSG00000251605, ENSG00000251614, ENSG00000251638,
ENSG00000251661, ENSG00000251670, ENSG00000251675, ENSG00000251680, ENSG00000252296, ENSG00000252850, ENSG00000252868, ENSG00000253111, ENSG00000253125, ENSG00000253133, ENSG00000253172, ENSG00000253173, ENSG00000253227, ENSG00000253320, ENSG00000253330, ENSG00000253348, ENSG00000253374, ENSG00000253379, ENSG00000253390, ENSG00000253434, ENSG00000253460, ENSG00000253477, ENSG00000253480, ENSG00000253507, ENSG00000253535,
ENSG00000253549, ENSG00000253552, ENSG00000253553, ENSG00000253582, ENSG00000253603, ENSG00000253610, ENSG00000253617, ENSG00000253618, ENSG00000253666, ENSG00000253669, ENSG00000253688, ENSG00000253695, ENSG00000253711, ENSG00000253720, ENSG00000253801, ENSG00000253813, ENSG00000253819, ENSG00000253852, ENSG00000253865, ENSG00000253879, ENSG00000253887, ENSG00000253917, ENSG00000253923, ENSG00000253981, ENSG00000254010,
ENSG00000254014, ENSG00000254027, ENSG00000254067, ENSG00000254197, ENSG00000254233, ENSG00000254271, ENSG00000254275, ENSG00000254286, ENSG00000254287, ENSG00000254297, ENSG00000254363, ENSG00000254367, ENSG00000254454, ENSG00000254481, ENSG00000254483, ENSG00000254512, ENSG00000254557, ENSG00000254607, ENSG00000254633, ENSG00000254635, ENSG00000254678, ENSG00000254680, ENSG00000254692, ENSG00000254699, ENSG00000254727,
ENSG00000254732, ENSG00000254733, ENSG00000254779, ENSG00000254789, ENSG00000254791, ENSG00000254811, ENSG00000254854, ENSG00000254893, ENSG00000254929, ENSG00000254966, ENSG00000254973, ENSG00000254979, ENSG00000255007, ENSG00000255027, ENSG00000255045, ENSG00000255054, ENSG00000255073, ENSG00000255104, ENSG00000255121, ENSG00000255136, ENSG00000255139, ENSG00000255141, ENSG00000255145, ENSG00000255146, ENSG00000255169,
ENSG00000255182, ENSG00000255198, ENSG00000255234, ENSG00000255236, ENSG00000255254, ENSG00000255276, ENSG00000255292, ENSG00000255311, ENSG00000255326, ENSG00000255339, ENSG00000255365, ENSG00000255390, ENSG00000255396, ENSG00000255400, ENSG00000255432, ENSG00000255439, ENSG00000255507, ENSG00000255508, ENSG00000255513, ENSG00000255515, ENSG00000255541, ENSG00000255552, ENSG00000255568, ENSG00000255583, ENSG00000255606,
ENSG00000255663, ENSG00000255786, ENSG00000255823, ENSG00000255830, ENSG00000255835, ENSG00000255958, ENSG00000255992, ENSG00000256007, ENSG00000256028, ENSG00000256035, ENSG00000256073, ENSG00000256100, ENSG00000256128, ENSG00000256148, ENSG00000256155, ENSG00000256164, ENSG00000256206, ENSG00000256237, ENSG00000256372, ENSG00000256377, ENSG00000256464, ENSG00000256482, ENSG00000256500, ENSG00000256514, ENSG00000256552,
ENSG00000256594, ENSG00000256632, ENSG00000256643, ENSG00000256646, ENSG00000256709, ENSG00000256717, ENSG00000256742, ENSG00000256745, ENSG00000256825, ENSG00000256861, ENSG00000256950, ENSG00000256966, ENSG00000256969, ENSG00000256987, ENSG00000257052, ENSG00000257097, ENSG00000257126, ENSG00000257135, ENSG00000257155, ENSG00000257164, ENSG00000257179, ENSG00000257228, ENSG00000257252, ENSG00000257303, ENSG00000257327,
ENSG00000257331, ENSG00000257341, ENSG00000257345, ENSG00000257355, ENSG00000257359, ENSG00000257426, ENSG00000257433, ENSG00000257489, ENSG00000257503, ENSG00000257512, ENSG00000257514, ENSG00000257520, ENSG00000257545, ENSG00000257582, ENSG00000257648, ENSG00000257767, ENSG00000257800, ENSG00000257808, ENSG00000257818, ENSG00000257830, ENSG00000257839, ENSG00000257847, ENSG00000257878, ENSG00000257921, ENSG00000257951,
ENSG00000257953, ENSG00000258017, ENSG00000258018, ENSG00000258064, ENSG00000258101, ENSG00000258104, ENSG00000258168, ENSG00000258173, ENSG00000258186, ENSG00000258224, ENSG00000258256, ENSG00000258285, ENSG00000258311, ENSG00000258325, ENSG00000258380, ENSG00000258404, ENSG00000258446, ENSG00000258457, ENSG00000258465, ENSG00000258474, ENSG00000258529, ENSG00000258531, ENSG00000258535, ENSG00000258592, ENSG00000258605,
ENSG00000258611, ENSG00000258620, ENSG00000258627, ENSG00000258633, ENSG00000258653, ENSG00000258655, ENSG00000258658, ENSG00000258665, ENSG00000258674, ENSG00000258675, ENSG00000258690, ENSG00000258691, ENSG00000258704, ENSG00000258728, ENSG00000258746, ENSG00000258748, ENSG00000258754, ENSG00000258765, ENSG00000258777, ENSG00000258790, ENSG00000258814, ENSG00000258826, ENSG00000258829, ENSG00000258881, ENSG00000258896,
ENSG00000258917, ENSG00000258924, ENSG00000258957, ENSG00000258959, ENSG00000258998, ENSG00000258999, ENSG00000259053, ENSG00000259054, ENSG00000259060, ENSG00000259080, ENSG00000259084, ENSG00000259088, ENSG00000259132, ENSG00000259164, ENSG00000259171, ENSG00000259215, ENSG00000259235, ENSG00000259242, ENSG00000259251, ENSG00000259280, ENSG00000259288, ENSG00000259347, ENSG00000259354, ENSG00000259375, ENSG00000259380,
ENSG00000259405, ENSG00000259424, ENSG00000259441, ENSG00000259459, ENSG00000259466, ENSG00000259467, ENSG00000259475, ENSG00000259522, ENSG00000259544, ENSG00000259569, ENSG00000259577, ENSG00000259595, ENSG00000259641, ENSG00000259652, ENSG00000259675, ENSG00000259700, ENSG00000259709, ENSG00000259720, ENSG00000259725, ENSG00000259753, ENSG00000259784, ENSG00000259786, ENSG00000259788, ENSG00000259826, ENSG00000259867,
ENSG00000259899, ENSG00000259929, ENSG00000259943, ENSG00000259984, ENSG00000260000, ENSG00000260018, ENSG00000260031, ENSG00000260057, ENSG00000260101, ENSG00000260148, ENSG00000260156, ENSG00000260170, ENSG00000260173, ENSG00000260186, ENSG00000260209, ENSG00000260213, ENSG00000260219, ENSG00000260233, ENSG00000260261, ENSG00000260265, ENSG00000260274, ENSG00000260281, ENSG00000260328, ENSG00000260342, ENSG00000260352,
ENSG00000260404, ENSG00000260430, ENSG00000260493, ENSG00000260519, ENSG00000260526, ENSG00000260537, ENSG00000260565, ENSG00000260608, ENSG00000260614, ENSG00000260641, ENSG00000260657, ENSG00000260658, ENSG00000260669, ENSG00000260729, ENSG00000260735, ENSG00000260742, ENSG00000260774, ENSG00000260778, ENSG00000260795, ENSG00000260806, ENSG00000260837, ENSG00000260874, ENSG00000260899, ENSG00000260927, ENSG00000260971,
ENSG00000261002, ENSG00000261029, ENSG00000261047, ENSG00000261054, ENSG00000261067, ENSG00000261077, ENSG00000261147, ENSG00000261190, ENSG00000261215, ENSG00000261220, ENSG00000261227, ENSG00000261242, ENSG00000261348, ENSG00000261423, ENSG00000261427, ENSG00000261431, ENSG00000261437, ENSG00000261459, ENSG00000261471, ENSG00000261496, ENSG00000261553, ENSG00000261595, ENSG00000261606, ENSG00000261617, ENSG00000261635,
ENSG00000261714, ENSG00000261717, ENSG00000261725, ENSG00000261793, ENSG00000261804, ENSG00000261863, ENSG00000261882, ENSG00000261884, ENSG00000261886, ENSG00000262001, ENSG00000262099, ENSG00000262294, ENSG00000262304, ENSG00000262322, ENSG00000262408, ENSG00000262420, ENSG00000262445, ENSG00000262481, ENSG00000262519, ENSG00000262560, ENSG00000262587, ENSG00000262633, ENSG00000262651, ENSG00000262660, ENSG00000262728,
ENSG00000262801, ENSG00000262810, ENSG00000262879, ENSG00000263020, ENSG00000263125, ENSG00000263212, ENSG00000263293, ENSG00000263300, ENSG00000263311, ENSG00000263370, ENSG00000263627, ENSG00000263684, ENSG00000263809, ENSG00000263873, ENSG00000263884, ENSG00000263917, ENSG00000264057, ENSG00000264058, ENSG00000264070, ENSG00000264116, ENSG00000264148, ENSG00000264187, ENSG00000264289, ENSG00000264300, ENSG00000264340,
ENSG00000264345, ENSG00000264443, ENSG00000264488, ENSG00000264538, ENSG00000264545, ENSG00000264564, ENSG00000264574, ENSG00000264575, ENSG00000264644, ENSG00000264659, ENSG00000264668, ENSG00000264772, ENSG00000264876, ENSG00000264907, ENSG00000264914, ENSG00000264920, ENSG00000264971, ENSG00000265008, ENSG00000265028, ENSG00000265061, ENSG00000265168, ENSG00000265257, ENSG00000265313, ENSG00000265342, ENSG00000265356,
ENSG00000265451, ENSG00000265690, ENSG00000265758, ENSG00000265799, ENSG00000265818, ENSG00000265888, ENSG00000266155, ENSG00000266184, ENSG00000266202, ENSG00000266256, ENSG00000266283, ENSG00000266441, ENSG00000266448, ENSG00000266865, ENSG00000266904, ENSG00000266906, ENSG00000266907, ENSG00000266929, ENSG00000266969, ENSG00000267001, ENSG00000267002, ENSG00000267097, ENSG00000267110, ENSG00000267140, ENSG00000267147,
ENSG00000267174, ENSG00000267179, ENSG00000267188, ENSG00000267220, ENSG00000267228, ENSG00000267261, ENSG00000267265, ENSG00000267268, ENSG00000267278, ENSG00000267280, ENSG00000267282, ENSG00000267299, ENSG00000267312, ENSG00000267314, ENSG00000267321, ENSG00000267322, ENSG00000267334, ENSG00000267348, ENSG00000267360, ENSG00000267375, ENSG00000267383, ENSG00000267385, ENSG00000267395, ENSG00000267416, ENSG00000267422,
ENSG00000267446, ENSG00000267475, ENSG00000267518, ENSG00000267530, ENSG00000267552, ENSG00000267561, ENSG00000267581, ENSG00000267590, ENSG00000267598, ENSG00000267628, ENSG00000267676, ENSG00000267699, ENSG00000267716, ENSG00000267740, ENSG00000267744, ENSG00000267751, ENSG00000267858, ENSG00000267905, ENSG00000267986, ENSG00000268015, ENSG00000268061, ENSG00000268107, ENSG00000268133, ENSG00000268186, ENSG00000268364,
ENSG00000268400, ENSG00000268510, ENSG00000268560, ENSG00000268620, ENSG00000268643, ENSG00000268744, ENSG00000268750, ENSG00000268858, ENSG00000268870, ENSG00000268879, ENSG00000268889, ENSG00000269026, ENSG00000269107, ENSG00000269139, ENSG00000269388, ENSG00000269476, ENSG00000269514, ENSG00000269533, ENSG00000269590, ENSG00000269646, ENSG00000269681, ENSG00000269749, ENSG00000269811, ENSG00000269859, ENSG00000269921,
ENSG00000269961, ENSG00000269966, ENSG00000270069, ENSG00000270136, ENSG00000270160, ENSG00000270177, ENSG00000270228, ENSG00000270252, ENSG00000270255, ENSG00000270269, ENSG00000270299, ENSG00000270313, ENSG00000270316, ENSG00000270332, ENSG00000270344, ENSG00000270347, ENSG00000270423, ENSG00000270433, ENSG00000270435, ENSG00000270458, ENSG00000270492, ENSG00000270504, ENSG00000270507, ENSG00000270516, ENSG00000270578,
ENSG00000270604, ENSG00000270607, ENSG00000270670, ENSG00000270673, ENSG00000270694, ENSG00000270709, ENSG00000270711, ENSG00000270729, ENSG00000270761, ENSG00000270775, ENSG00000270781, ENSG00000270798, ENSG00000270856, ENSG00000270859, ENSG00000270868, ENSG00000270876, ENSG00000270954, ENSG00000270976, ENSG00000270980, ENSG00000270982, ENSG00000270993, ENSG00000270997, ENSG00000271025, ENSG00000271040, ENSG00000271071,
ENSG00000271099, ENSG00000271100, ENSG00000271190, ENSG00000271200, ENSG00000271269, ENSG00000271272, ENSG00000271275, ENSG00000271322, ENSG00000271335, ENSG00000271343, ENSG00000271361, ENSG00000271380, ENSG00000271429, ENSG00000271443, ENSG00000271500, ENSG00000271538, ENSG00000271558, ENSG00000271576, ENSG00000271629, ENSG00000271707, ENSG00000271714, ENSG00000271741, ENSG00000271784, ENSG00000271853, ENSG00000271855,
ENSG00000271888, ENSG00000271918, ENSG00000271949, ENSG00000271991, ENSG00000272081, ENSG00000272086, ENSG00000272104, ENSG00000272139, ENSG00000272146, ENSG00000272162, ENSG00000272170, ENSG00000272172, ENSG00000272192, ENSG00000272195, ENSG00000272205, ENSG00000272259, ENSG00000272269, ENSG00000272273, ENSG00000272274, ENSG00000272277, ENSG00000272297, ENSG00000272384, ENSG00000272410, ENSG00000272502, ENSG00000272523,
ENSG00000272524, ENSG00000272525, ENSG00000272556, ENSG00000272617, ENSG00000272645, ENSG00000272662, ENSG00000272663, ENSG00000272677, ENSG00000272679, ENSG00000272692, ENSG00000272721, ENSG00000272741, ENSG00000272752, ENSG00000272762, ENSG00000272772, ENSG00000272822, ENSG00000272869, ENSG00000272888, ENSG00000272894, ENSG00000272916, ENSG00000272931, ENSG00000272967, ENSG00000272969, ENSG00000272980, ENSG00000272994,
ENSG00000273004, ENSG00000273015, ENSG00000273030, ENSG00000273049, ENSG00000273062, ENSG00000273066, ENSG00000273106, ENSG00000273129, ENSG00000273154, ENSG00000273155, ENSG00000273184, ENSG00000273189, ENSG00000273257, ENSG00000273269, ENSG00000273270, ENSG00000273297, ENSG00000273299, ENSG00000273340, ENSG00000273345, ENSG00000273432, ENSG00000273571, ENSG00000273596, ENSG00000273628, ENSG00000273654, ENSG00000273674,
ENSG00000273724, ENSG00000273736, ENSG00000273784, ENSG00000273851, ENSG00000273870, ENSG00000273961, ENSG00000273998, ENSG00000274055, ENSG00000274259, ENSG00000274269, ENSG00000274310, ENSG00000274322, ENSG00000274414, ENSG00000274430, ENSG00000274500, ENSG00000274547, ENSG00000274605, ENSG00000274637, ENSG00000274760, ENSG00000274775, ENSG00000274879, ENSG00000274922, ENSG00000274934, ENSG00000275011, ENSG00000275103,
ENSG00000275198, ENSG00000275294, ENSG00000275386, ENSG00000275406, ENSG00000275448, ENSG00000275515, ENSG00000275559, ENSG00000275630, ENSG00000275634, ENSG00000275645, ENSG00000275646, ENSG00000275674, ENSG00000275688, ENSG00000275693, ENSG00000275839, ENSG00000275971, ENSG00000276089, ENSG00000276116, ENSG00000276210, ENSG00000276302, ENSG00000276398, ENSG00000276609, ENSG00000276670, ENSG00000276678, ENSG00000276680,
ENSG00000276784, ENSG00000276805, ENSG00000276991, ENSG00000277108, ENSG00000277112, ENSG00000277142, ENSG00000277269, ENSG00000277288, ENSG00000277324, ENSG00000277496, ENSG00000277502, ENSG00000277511, ENSG00000277524, ENSG00000277542, ENSG00000277553, ENSG00000277576, ENSG00000277583, ENSG00000277602, ENSG00000277653, ENSG00000277782, ENSG00000277830, ENSG00000278013, ENSG00000278026, ENSG00000278050, ENSG00000278072,
ENSG00000278144, ENSG00000278234, ENSG00000278292, ENSG00000278324, ENSG00000278388, ENSG00000278448, ENSG00000278684, ENSG00000278708, ENSG00000278802, ENSG00000278860, ENSG00000278862, ENSG00000278918, ENSG00000278919, ENSG00000278934, ENSG00000278952, ENSG00000278964, ENSG00000278977, ENSG00000278991, ENSG00000278993, ENSG00000278995, ENSG00000278999, ENSG00000279005, ENSG00000279016, ENSG00000279019, ENSG00000279021,
ENSG00000279022, ENSG00000279029, ENSG00000279036, ENSG00000279040, ENSG00000279045, ENSG00000279048, ENSG00000279049, ENSG00000279056, ENSG00000279059, ENSG00000279065, ENSG00000279069, ENSG00000279086, ENSG00000279093, ENSG00000279095, ENSG00000279114, ENSG00000279117, ENSG00000279120, ENSG00000279122, ENSG00000279126, ENSG00000279140, ENSG00000279147, ENSG00000279160, ENSG00000279161, ENSG00000279166, ENSG00000279173,
ENSG00000279174, ENSG00000279198, ENSG00000279199, ENSG00000279205, ENSG00000279212, ENSG00000279227, ENSG00000279237, ENSG00000279243, ENSG00000279251, ENSG00000279253, ENSG00000279259, ENSG00000279264, ENSG00000279275, ENSG00000279283, ENSG00000279288, ENSG00000279304, ENSG00000279306, ENSG00000279320, ENSG00000279324, ENSG00000279340, ENSG00000279343, ENSG00000279369, ENSG00000279401, ENSG00000279407, ENSG00000279409,
ENSG00000279415, ENSG00000279422, ENSG00000279430, ENSG00000279446, ENSG00000279454, ENSG00000279491, ENSG00000279584, ENSG00000279591, ENSG00000279593, ENSG00000279594, ENSG00000279601, ENSG00000279602, ENSG00000279605, ENSG00000279613, ENSG00000279650, ENSG00000279673, ENSG00000279677, ENSG00000279684, ENSG00000279689, ENSG00000279691, ENSG00000279692, ENSG00000279699, ENSG00000279703, ENSG00000279708, ENSG00000279711,
ENSG00000279733, ENSG00000279739, ENSG00000279742, ENSG00000279744, ENSG00000279753, ENSG00000279757, ENSG00000279764, ENSG00000279771, ENSG00000279775, ENSG00000279796, ENSG00000279798, ENSG00000279799, ENSG00000279806, ENSG00000279809, ENSG00000279816, ENSG00000279835, ENSG00000279840, ENSG00000279845, ENSG00000279859, ENSG00000279865, ENSG00000279878, ENSG00000279879, ENSG00000279886, ENSG00000279892, ENSG00000279901,
ENSG00000279908, ENSG00000279958, ENSG00000280032, ENSG00000280040, ENSG00000280046, ENSG00000280083, ENSG00000280129, ENSG00000280138, ENSG00000280139, ENSG00000280140, ENSG00000280142, ENSG00000280152, ENSG00000280154, ENSG00000280161, ENSG00000280163, ENSG00000280167, ENSG00000280170, ENSG00000280183, ENSG00000280186, ENSG00000280187, ENSG00000280223, ENSG00000280229, ENSG00000280233, ENSG00000280264, ENSG00000280265,
ENSG00000280270, ENSG00000280277, ENSG00000280282, ENSG00000280303, ENSG00000280326, ENSG00000280331, ENSG00000280347, ENSG00000280357, ENSG00000280362, ENSG00000280364, ENSG00000280365, ENSG00000280367, ENSG00000280379, ENSG00000280388, ENSG00000280396, ENSG00000280403, ENSG00000280406, ENSG00000280426, ENSG00000280440, ENSG00000280453, ENSG00000280530, ENSG00000280575, ENSG00000280607, ENSG00000280671, ENSG00000280717,
ENSG00000280734, ENSG00000280890, ENSG00000280916, ENSG00000280987, ENSG00000281008, ENSG00000281010, ENSG00000281042, ENSG00000281079, ENSG00000281126, ENSG00000281162, ENSG00000281192, ENSG00000281248, ENSG00000281311, ENSG00000281446, ENSG00000281501, ENSG00000281641, ENSG00000281676, ENSG00000281808, ENSG00000281938, ENSG00000282024, ENSG00000282034, ENSG00000282206, ENSG00000282278, ENSG00000282381, ENSG00000282413,
ENSG00000282527, ENSG00000282682, ENSG00000282827, ENSG00000282836, ENSG00000282840, ENSG00000282889, ENSG00000282978, ENSG00000282988, ENSG00000282996, ENSG00000283130, ENSG00000283142, ENSG00000283155, ENSG00000283189, ENSG00000283196, ENSG00000283201, ENSG00000283208, ENSG00000283219, ENSG00000283224, ENSG00000283228, ENSG00000283234, ENSG00000283263, ENSG00000283299, ENSG00000283321, ENSG00000283332, ENSG00000283339,
ENSG00000283352, ENSG00000283355, ENSG00000283366, ENSG00000283381, ENSG00000283411, ENSG00000283422, ENSG00000283430, ENSG00000283460, ENSG00000283472, ENSG00000283483, ENSG00000283515, ENSG00000283518, ENSG00000283549, ENSG00000283563, ENSG00000283580, ENSG00000283590, ENSG00000283619, ENSG00000283627, ENSG00000283663, ENTPD1, ENTPD1-AS1, ENTPD3-AS1, ENTPD4, ENTPD6, ENTPD7,
ENTREP1, ENTREP2, ENY2, EOGT, EOLA1, EOLA1-DT, EOLA2, EOLA2-DT, EP300, EP400, EP400P1, EPAS1, EPB41, EPB41L1, EPB41L2, EPB41L4A, EPB41L4B, EPB41L5, EPC1, EPC1-AS1, EPC2, EPCAM, EPCIP-AS1, EPDR1, EPHA2,
EPHA3, EPHA4, EPHB1, EPHB2, EPHB3, EPHB4, EPHB6, EPHX1, EPHX4, EPM2A, EPM2AIP1, EPN1, EPN2, EPN2-AS1, EPN3, EPOR, EPPK1, EPRS1, EPS15-AS1, EPS8, EPS8L3, EPSTI1, ERAL1, ERAP1, ERAP2,
ERAS, ERBB2, ERBB3, ERBB4, ERBIN, ERC1, ERC2, ERCC1, ERCC3, ERCC4, ERCC5, ERCC6L2, ERCC6L2-AS1, ERCC8, ERF, ERGIC1, ERGIC2, ERGIC3, ERH, ERI1, ERI2, ERI3, ERICH1, ERICH6, ERICH6-AS1,
ERLEC1, ERLIN1, ERLIN2, ERLN, ERMAP, ERMARD, ERMN, ERMP1, ERN1, ERN2, ERO1A, ERO1B, ERP27, ERP29, ERP44, ERRFI1, ERV3-1, ERVFRD-1, ERVK3-1, ESAM, ESCO1, ESCO2, ESD, ESF1, ESPL1,
ESPN, ESR2, ESRG, ESRP1, ESRP2, ESRRA, ESRRB, ESRRG, ESYT1, ESYT2, ESYT3, ETAA1, ETFA, ETFB, ETFBKMT, ETFDH, ETFRF1, ETNK1, ETNK1-DT, ETNK2, ETS1, ETS2, ETV1, ETV2, ETV3,
ETV3L, ETV4, ETV5, ETV6, EVA1A-AS, EVA1C, EVC, EVI5, EVI5L, EVPL, EVPLL, EVX1, EVX1-AS, EWSAT1, EXD1, EXD2, EXD3, EXO1, EXOC2, EXOC3, EXOC3L4, EXOC4, EXOC5, EXOC6B, EXOC7,
EXOC8, EXOG, EXOSC1, EXOSC10, EXOSC2, EXOSC3, EXOSC4, EXOSC5, EXOSC6, EXOSC7, EXOSC8, EXOSC8P1, EXOSC9, EXPH5, EXT1, EXTL2, EXTL3, EXTL3-AS1, EYA1, EYA3, EYS, EZH1, EZH2, EZR, EZR-AS1,
F10, F12, F2RL1, F2RL2, F3, F5, F7, F8, FA2H, FAABTP, FAAH, FAAH2, FAAP100, FAAP20, FAAP24, FABP5, FABP5P3, FADS1, FADS2, FADS3, FAF1, FAF2, FAH, FAHD1, FAHD2A,
FAIM, FAIM2, FALEC, FAM107B, FAM110A, FAM110B, FAM111A, FAM111A-DT, FAM114A2, FAM117A, FAM117B, FAM120A, FAM120AOS, FAM120B, FAM124A, FAM131B-AS2, FAM133B, FAM133GP, FAM13A, FAM13B, FAM13C, FAM149A, FAM149B1, FAM149DP, FAM151A,
FAM151B, FAM151B-DT, FAM157A, FAM161A, FAM162A, FAM162B, FAM167A, FAM168A, FAM168B, FAM169A, FAM169BP, FAM171B, FAM174A, FAM174A-DT, FAM174B, FAM184A, FAM185A, FAM186A, FAM187A, FAM193A, FAM193B, FAM199X, FAM204A, FAM20B, FAM20C,
FAM215A, FAM216A, FAM217B, FAM219A, FAM219B, FAM220A, FAM221A, FAM222A, FAM222A-AS1, FAM222B, FAM227B, FAM228B, FAM229B, FAM234A, FAM234B, FAM237A, FAM241B, FAM24B, FAM32A, FAM3B, FAM3C, FAM43A, FAM47E, FAM47E-STBD1, FAM50B,
FAM53A, FAM53B, FAM76A, FAM76B, FAM78B, FAM81A, FAM81B, FAM86B1, FAM86B2, FAM86C1P, FAM86C2P, FAM86DP, FAM86EP, FAM86FP, FAM86GP, FAM86HP, FAM86KP, FAM89A, FAM8A1, FAM91A1, FAN1, FANCA, FANCB, FANCD2, FANCG,
FANCI, FANCL, FANCM, FANK1, FAR1, FAR2, FAR2-AS1, FAR2P3, FARP1, FARP2, FARS2, FARSA, FAS, FASN, FASTK, FASTKD1, FASTKD3, FASTKD4, FASTKD5, FAT1, FAT4, FAU, FAUP4, FAXC, FAXDC2,
FBF1, FBH1, FBL, FBLIM1, FBLN1, FBLN2, FBN2, FBP2, FBXL12, FBXL13, FBXL14, FBXL15, FBXL16, FBXL17, FBXL18, FBXL19, FBXL2, FBXL20, FBXL3, FBXL4, FBXL5, FBXL6, FBXL8, FBXL9P, FBXO11,
FBXO15, FBXO16, FBXO17, FBXO2, FBXO21, FBXO22, FBXO24, FBXO27, FBXO28, FBXO31, FBXO32, FBXO33, FBXO34, FBXO34-AS1, FBXO36, FBXO38, FBXO4, FBXO40, FBXO42, FBXO44, FBXO45, FBXO48, FBXO5, FBXO7, FBXO8,
FBXO9, FBXW11, FBXW2, FBXW4, FBXW5, FBXW7, FBXW8, FBXW9, FCF1, FCGRT, FCHO2, FCHSD2, FCRL3-AS1, FCSK, FDFT1, FDPS, FDX1, FDX2, FDXACB1, FDXR, FECH, FEM1A, FEM1B, FEM1C, FEN1,
FENDRR, FER, FER1L4, FERD3L, FERMT1, FERMT2, FERMT3, FERRY3, FEV, FEZF1, FEZF1-AS1, FFAR2, FFAR4, FGA, FGD3, FGD4, FGD5-AS1, FGD6, FGF10, FGF12, FGF14, FGF14-AS2, FGF17, FGF18, FGF19,
FGF5, FGF8, FGF9, FGFBP3, FGFR1, FGFR1OP2, FGFR2, FGFR4, FGFRL1, FGG, FGGY, FH, FHAD1, FHIP1A, FHIP1A-DT, FHIP1B, FHIP2B, FHIT, FHL1P1, FHL2, FHL3, FIBCD1, FIBP, FICD, FIG4,
FIGNL1, FILIP1, FILIP1L, FIP1L1, FIRRE, FIRRM, FIS1, FITM2, FIZ1, FJX1, FKBP11, FKBP14, FKBP15, FKBP1A, FKBP1B, FKBP2, FKBP3, FKBP4, FKBP5, FKBP7, FKBP8, FKBP9P1, FKBPL, FKTN, FKTN-AS1,
FLACC1, FLCN, FLG-AS1, FLI1, FLII, FLJ13224, FLJ20712, FLJ30679, FLJ33534, FLJ38576, FLJ46284, FLNC, FLNC-AS1, FLOT1, FLRT3, FLT3LG, FLVCR1, FLVCR1-DT, FLVCR2, FLVCR2-AS1, FLYWCH1, FLYWCH1-AS1, FLYWCH2, FMC1, FMC1-LUC7L2,
FMN1, FMN2, FMNL2, FMNL3, FMO1, FMO4, FMO5, FMO9P, FN1, FNBP1, FNBP4, FNDC1, FNDC3A, FNDC3B, FNDC5, FNIP2, FNTA, FNTB, FO704657.1, FOCAD, FOCAD-AS1, FOLH1, FOLR1-AS1, FOS, FOSB,
FOSL2, FOSL2-AS1, FOXA1, FOXA2, FOXA3, FOXC1, FOXD1, FOXD3-AS1, FOXF1, FOXF2, FOXG1, FOXH1, FOXI3, FOXJ1, FOXJ2, FOXJ3, FOXK1, FOXK2, FOXL1, FOXM1, FOXN2, FOXN3, FOXN3-AS1, FOXO1, FOXO3,
FOXO4, FOXP1, FOXP2, FOXP4, FOXP4-AS1, FOXQ1, FOXRED1, FOXRED2, FP325332.1, FPGS, FPGT, FPGT-TNNI3K, FPR1, FPR3, FRA10AC1, FRAS1, FRAT1, FRAT2, FREM2, FRG1, FRG1-DT, FRG1BP, FRG1HP, FRMD3, FRMD4A,
FRMD4B, FRMD5, FRMD6, FRMD6-AS1, FRMPD2, FRS2, FRS3, FRY, FRYL, FSAF1, FSCB, FSCN1, FSD1L, FSHR, FSIP1, FSIP2, FST, FSTL3, FSTL4, FSTL5, FTCD, FTCDNL1, FTH1, FTL, FTO,
FTSJ1, FTSJ3, FUBP1, FUBP3, FUCA1, FUNDC2, FURIN, FUS, FUT1, FUT2, FUT4, FUT8, FUZ, FXN, FXR1, FXR2, FXYD3, FXYD5, FXYD6, FXYD7, FYB2, FYN, FYRD1, FYTTD1, FZD1,
FZD2, FZD3, FZD4, FZD4-DT, FZD5, FZD6, FZD8, FZD9, FZR1, G0S2, G2E3, G3BP1, G3BP2, G6PC3, G6PD, GAB1, GAB2, GABARAP, GABARAPL1, GABARAPL2, GABBR1, GABBR2, GABPA, GABPB1, GABPB2,
GABRA2, GABRA6, GABRB2, GABRB3, GABRE, GABRG2, GABRG3, GABRP, GACAT3, GAD1, GAD2, GADD45A, GADD45B, GADD45G, GADD45GIP1, GAK, GAL3ST3, GAL3ST4, GALC, GALE, GALK1, GALK2, GALM, GALNS, GALNT1,
GALNT10, GALNT11, GALNT12, GALNT13, GALNT14, GALNT16, GALNT18, GALNT2, GALNT3, GALNT4, GALNT5, GALNT6, GALNT7, GALNT7-DT, GALNT8, GALNTL5, GALNTL6, GALP, GALT, GAMT, GAN, GANAB, GANC, GAP43, GAPDHP34,
GAPDHP36, GAPDHP53, GAPLINC, GAPT, GAPVD1, GAR1, GAR1-DT, GAREM1, GAREM2, GARIN1B, GARNL3, GARRE1, GARS1, GAS1, GAS1RR, GAS2, GAS2L1, GAS2L3, GAS5, GAS7, GASK1B, GASK1B-AS1, GATA3, GATA3-AS1, GATA4,
GATA6, GATA6-AS1, GATAD1, GATAD2A, GATAD2B, GATB, GATC, GATD1, GATD1-DT, GATM, GAU1, GBA1, GBA1LP, GBA2, GBA3, GBE1, GBF1, GBX1, GBX2, GC, GCA, GCAT, GCC2, GCC2-AS1, GCDH,
GCFC2, GCHFR, GCK, GCKR, GCLC, GCLM, GCNT1, GCNT2, GCNT3, GCOM1, GCSH, GDA, GDAP1, GDAP2, GDE1, GDF11, GDF15, GDF3, GDF5, GDF9, GDI2, GDPD3, GDPGP1, GEM, GEMIN2,
GEMIN4, GEMIN5, GEMIN6, GEMIN7, GEMIN8, GEN1, GET3, GFAP, GFI1, GFI1B, GFM1, GFM2, GFOD1, GFOD2, GFOD3P, GFPT1, GFPT2, GFRA3, GFUS, GFY, GGA1, GGA3, GGACT, GGCT, GGCTP1,
GGCX, GGH, GGNBP2, GGPS1, GGT7, GHDC, GHET1, GHITM, GHR, GHRHR, GHRL, GHRLOS, GID4, GIGYF2, GIHCG, GIN1, GINM1, GINS1, GINS3, GINS4, GIP, GIPC1, GIPC2, GIRGL, GIT1,
GIT2, GJA3, GJA8, GJB2, GJB3, GJC3, GJD4, GK, GK5, GLA, GLB1, GLB1L, GLCCI1, GLCE, GLDC, GLDN, GLE1, GLG1, GLI1, GLI2, GLI3, GLIPR1L1, GLIPR2, GLIS1, GLIS2,
GLMN, GLO1, GLOD4, GLRA3, GLRB, GLRX, GLRX2, GLRX3, GLRX5, GLS, GLT8D1, GLT8D2, GLTPD2, GLUD1, GLUD1P2, GLUD1P3, GLUL, GLYATL1, GLYCTK, GLYR1, GMDS, GMEB1, GMFB, GMIP, GMNC,
GMNN, GMPPA, GMPPB, GMPR, GMPR2, GMPS, GNA12, GNA13, GNA14, GNA14-AS1, GNA15-DT, GNAI1, GNAI2, GNAL, GNAQ, GNAS, GNAT2, GNB1L, GNB2, GNB3, GNB5, GNE, GNG10, GNG12-AS1, GNG4,
GNG5, GNL1, GNL3, GNMT, GNPAT, GNPDA1, GNPDA2, GNPNAT1, GNPTG, GNRHR2, GNS, GOLGA1, GOLGA2, GOLGA2P5, GOLGA3, GOLGA5, GOLGA7, GOLGB1, GOLIM4, GOLM1, GOLM2, GOLPH3, GOLPH3L, GOLT1A, GOLT1B,
GON4L, GON7, GOPC, GORAB, GORAB-AS1, GORASP1, GORASP2, GOSR1, GOSR2, GOT1, GOT1-DT, GOT1L1, GOT2, GP2, GP6, GPA33, GPAA1, GPALPP1, GPAM, GPANK1, GPAT3, GPAT4, GPATCH2L, GPATCH3, GPATCH4
